Organism: Homo sapiens
Source: Probes & Drugs

Targets (23):
- BTK (Bruton tyrosine kinase): biochemical pActivity 5.39
- CAMK2A (calcium/calmodulin dependent protein kinase II alpha): biochemical pActivity 4.47
- CDK2 (cyclin dependent kinase 2): biochemical pActivity 4.54
- FYN (FYN proto-oncogene, Src family tyrosine kinase): biochemical pActivity 5.96
- GSK3B (glycogen synthase kinase 3 beta): biochemical pActivity 4.44
- IL2 (interleukin 2): cellular pActivity 6.62
- INSR (insulin receptor): biochemical pActivity 5.96
- ITK (IL2 inducible T cell kinase): inhibitor; biochemical pActivity 7.72; cellular pActivity 6.41
- LCK (LCK proto-oncogene, Src family tyrosine kinase): biochemical pActivity 5.62
- LTK (leukocyte receptor tyrosine kinase): biochemical pActivity 5.62
- PRKCA (protein kinase C alpha): biochemical pActivity 4.62
- PRKCB (protein kinase C beta): biochemical pActivity 4.62
- PRKCD (protein kinase C delta): biochemical pActivity 4.62
- PRKCE (protein kinase C epsilon): biochemical pActivity 4.62
- PRKCG (protein kinase C gamma): biochemical pActivity 4.62
- PRKCH (protein kinase C eta): biochemical pActivity 4.62
- PRKCI (protein kinase C iota): biochemical pActivity 4.62
- PRKCQ (protein kinase C theta): biochemical pActivity 4.62
- PRKCZ (protein kinase C zeta): biochemical pActivity 4.62
- PRKD1 (protein kinase D1): biochemical pActivity 4.62
- PRKD3 (protein kinase D3): biochemical pActivity 4.62
- TEC (tec protein tyrosine kinase): biochemical pActivity 4.77
- TXK (TXK tyrosine kinase): biochemical pActivity 4.96

Compound: BMS-509744
